developmental and epileptic encephalopathy, 9
Homo sapiens, GenCC gene-disease validity submissions

Identifier: MONDO:0010246

Genes (1):
- PCDH19 (protocadherin 19): definitive (x-linked, Ambry Genetics); strong (x-linked, Labcorp Genetics (formerly Invitae)) PMID:21053371; definitive (x-linked, G2P) PMID:5116697 PMID:18469813; supportive (x-linked, Orphanet) PMID:35503712 PMID:39187419
